abnormal negative regulation of DNA replication initiation during mitotic G2 phase resulting in complete rereplication
Schizosaccharomyces pombe, PomBase single-locus phenotype annotations

A regulation phenotype observed in the vegetative growth phase of the life cycle in which negative regulation of the initiation of DNA-dependent DNA replication is abnormal, with replication reinitiating during G2 phase of the mitotic cell cycle and resulting in one or more rounds of rereplication of the entire genome.

Identifier: FYPO:0004596
Synonyms: abnormal negative regulation of DNA replication initiation during mitotic G2 phase during vegetative growth, resulting in complete rereplication; abnormal negative regulation of DNA replication initiation during mitotic G2 phase resulting in complete re-replication; abnormal negative regulation of DNA-dependent DNA replication initiation during mitotic G2 phase resulting in complete rereplication
Parent terms: is a abnormal negative regulation of mitotic DNA replication initiation resulting in complete rereplication

Genes whose perturbation gives this phenotype (3):
- cdc18 (MCM loader): cdc18+ (wild_type, Overexpression, Flow cytometry data) PMID:11532929
- cdc2 (cyclin-dependent protein kinase Cdk1/Cdc2): cdc2-33 (amino_acid_mutation, Not assayed or wild type, Flow cytometry data) PMID:9303312
- cdc13 (G2/M B-type cyclin Cdc13): cdc13delta (deletion, Flow cytometry data) PMID:8087848; cdc13-9 (unknown, Not assayed or wild type, Flow cytometry data) PMID:8087848; cdc13-117 (amino_acid_mutation, Not assayed or wild type, Flow cytometry data) PMID:8087848
